Organism: Homo sapiens
Source: Harmonizome dataset TISSUES Text-mining Tissue Protein Expression Evidence Scores
Set type: tissue
Association: protein-tissue associations from automated text-mining of biomedical literature
Measurement: association by text-mining

Genes (221):
FOXM1, INS, NIT1, IAPP, ABCC8, GCK, CAMK2D, CORO1C, IRS2, PSMA4, IRS4, HMX1, CASP3, KCNJ11, GIP, HNF1A, FFAR1, RUNDC3A, SLC2A2, GPR27, PTPMT1, GCG, SYTL4, P3H4, PCSK2,
WDR13, RAB27A, BTBD10, DUX4L9, DUX4L4, AKT1, FOXO1, GPR119, CPE, ARAP1, RAPGEF4, FEM1B, TRIB3, NALCN, IL1B, MAP3K9, KCNJ12, RIMS2, REM2, TFCP2, INSR, IGF1, GNAI3, ANXA5, KLF7,
HNF1B, PDX1, HNF4A, TNFRSF10C, NTSR2, ANXA11, CLTRN, FAM3B, SYT3, RAP2A, PCSK1, PAX4, MAPK8, PCSK1N, JUN, MAFA, CREB3L1, SCG3, SREBF1, DUX4L8, JAK2, MOCS2, PSMA2, KLF11, BAX,
RIMS1, PLD2, ARF6, GAL, MIR107, SMPD2, HK1, ACVR1C, MTOR, RAB3A, STK3, CREB1, PDE1C, ATP5F1B, BTC, PAX6, COX8A, PTPRN, BLK, ATF6, PLA2G6, RPH3A, GCKR, STK26, UCP2,
RAP2B, RAB1B, SAR1A, ITPR2, ARF3, SYT2, GSK3A, NNAT, TRPM5, GLP1R, CAPN10, PTS, SLC30A8, FOXA2, NR4A3, CDK11A, HRK, CCND1, AATF, RPS6KB1, FFAR4, ACACB, ACVR1B, AMPD2, TNF,
PTPN3, CAMK2G, TRPM4, PC, SCG5, MLYCD, SPHK1, SIRT4, MAPK9, ADRA2C, SLC2A1, EIF2AK3, RAD52, EGR1, PTPN13, PARP1, STX3, ISL1, BAD, RPS6, ARAF, REG3A, RAPGEF3, CAMKK2, DNM1L,
SPHK2, APOA5, VAMP3, CARD17P, FOXP2, PTPRN2, PSMC6, ACLY, NPY2R, PROK1, PFKFB2, GJD2, KCNAB2, MFN1, ATG7, RIPK1, GART, NLRP3, PFKFB3, TXNIP, CTH, HDAC3, GJC1, CNOT2, GRM5,
CREM, STX2, CCND2, CTSB, HCRTR1, HDAC1, AIFM1, TCF12, RAC3, RAC1, PNPLA2, SLC32A1, SLC16A7, SIRT3, MIF, NRGN, GRB2, SLC22A6, MBTPS1, SLC16A4, USF2, PPP2CA, AKR1B1, ADCYAP1, PITX1,
SLC16A3, PKLR, PYGB, PYGL, MAP2K3, PYGM, CAMK2B, HDAC9, ITPR3, AHR, ELP1, CNTN5, PKM, MAPK3, ATG5, TNFRSF11B, MDK, ITPR1, IRS1, SCARB1, CHRFAM7A

Gene list: pancreatic beta cell line
